hepatoblastoma
Homo sapiens, Harmonizome dataset DISEASES Text-mining Gene-Disease Association Evidence Scores

Set type: disease
Association: gene-disease associations from automated text-mining of biomedical literature
Measurement: association by text-mining

Genes (249):
AFP, TNFAIP2, IGF2, GPC3, GTSE1, CTNNB1, ABLIM2, KLHL22, RNF169, OR5I1, CDC20B, PANK3, ABLIM3, DHRS2, CADM1, SAR1B, PLAG1, CASP3, HRAS, RNF167, CRYZ, APOB, NQO1, KRT7, MC1R,
ATP6V0D2, IGHD3-10, APOA1, CDO1, ABLIM1, SLC67A1, TP53, SLC10A1, MET, KRT83, CDON, GLUL, NUMBL, AXIN2, SMC2, SERPINA7, UGT2B4, CCND1, SLCO1C1, GLI1, JAM2, PAX7, TBXT, RASSF1, RENBP,
SLCO4A1, CXXC4, PSMC5, BCL2L1, KRT19, KREMEN1, ALB, DLK1, FN1, ZC3H13, AKT1, TRPC4AP, MIR214, CDKN1C, GPC4, NAP1L1, UPRT, CYP3A7, BAAT, LPA, MARVELD2, CCL15, RPS6KB1, BAX, SERPINA6,
PCSK9, RBMY1A1, POR, ANXA10, BIRC5, CDKN1A, FOXM1, IL6, APOA2, NDC80, NKD1, SDHAF2, CITED1, TAT, NOTCH2, PTCRA, GSTA1, EIF4EBP1, COG1, MSH4, SMARCB1, MAFG, KRT8, DTX1, WT1,
LDLR, MTOR, NR2F6, NCK1, DNPH1, CAPRIN2, CERT1, HGF, HNF1B, NFIA, FOXG1, CD44, RBBP9, IGHV4-39, GSTA2, GOT2, NUDT1, NLE1, SALL4, NFIB, FAU, THPO, ICAM1, APPL1, MTO1,
MGAM, SPOP, FANCL, CEP104, THY1, ABCB1, HNF4A, STK10, AKR1C4, PLAGL2, FOSL1, CDH1, TRPV4, NR1H4, ENO2, APC, SLC6A6, CPM, AGAP2, TNF, SLC31A1, PROM1, CNTFR, STK3, GSTA3,
HNF1A, MT1G, IGF2BP3, GSTA4, PTCH1, CD34, PARP1, HADHB, SCGB1D1, TRPV3, NBPF1, SQLE, JUND, HAVCR1, NPRL3, IGKV3-20, CDH13, DPEP1, HTATIP2, KRT18, ERN1, CCNC, FZD2, GOT1, ULBP1,
NCAM1, NFIC, CYP3A4, HBA2, PPA1, NFIX, AXIN1, MBTPS1, IHH, PKP2, CYP7A1, NPAT, AMER1, MTTP, CELSR3, NT5C2, ATP6V0A1, LATS1, SMC1A, CCNG2, MINK1, ALPG, ALPP, STK26, ALPL,
ESM1, UGT1A4, LIN28B, SHB, FASLG, NRAS, ATP6V1B1, DGAT1, MOGS, MLANA, TRPV2, ANGPTL3, CYP4F2, PPARA, UGT1A1, GTF2B, DAD1, TMEM51, KEAP1, TOP1, PANK1, JUN, GNMT, NEK2, SLC35A2,
COX4I1, MRS2, IL1B, HHIP, MST1, ABCC2, CAT, EIF4E, KRAS, BCL11B, CCNG1, PLAGL1, PTPN13, COX8A, DAB2, CD99, DYNC1I2, CDKN2B, DECR1, MC2R, MIR96, CREBBP, PGR, ESR1
